GO term: trypsinogen activation
Species: Mus musculus
Database: Gene Ontology annotations
Description: The proteolytic processing of trypsinogen to the active form, trypsin.
Identifier: GO:0032023
Synonyms: cleavage of trypsinogen to trypsin
Parent terms: is a zymogen activation
Aspect: biological process
Evidence codes: IMP mutant phenotype

Genes annotated directly (1):
- Cuzd1 (CUB and zona pellucida-like domains 1): involved in, IMP PMID:12401800
